# Germ cells, Testicle

Organism: Macaca fascicularis
Source: singleCellBase
Tissue: Testicle

Markers, PMID 32795394 (1):
DDX4

Papers: Single-Cell RNA Sequencing of the Cynomolgus Macaque Testis Reveals Conserved Transcriptional Profiles during Mammalian Spermatogenesis
